# K5

Organism: Homo sapiens
Source: Harmonizome dataset Sanger Dependency Map Cancer Cell Line Proteomics
Set type: cell line
Association: gene-cell line associations by differential expression of genes across cell lines
Measurement: protein expression by mass spectrometry

Higher abundance (98):
FAM114A1, ARCN1, CTSB, TCAF1, EPS15L1, LSP1, SEC31A, PPIF, NEK5, ARPC2, AKR1B1, YIPF1, CDCP1, PCIF1, NIT1, JUN, ALDH1A3, NRP2, ACTR3, SLFN5, STK11IP, S100A13, GDA, PAX8, ACE,
COPB1, UBA6, CUL2, CGNL1, ACTR2, GSTO1, ADD3, GPX4, MPG, CEP131, TUBB6, PGAM1, SERPINA1, PYM1, PKP2, SCO2, IKZF3, IL18R1, COPS2, GGT7, NUF2, ILK, GFPT2, KANK2, HEBP1,
BAX, DCTD, TAX1BP3, SEC24D, PTPN12, SBF1, ELOA, IL33, DAP, BET1, CCNB1, C11orf68, COPA, GPX1, GMPPB, PCSK6, COL10A1, LIMS1, ARHGAP1, EFHD2, MARK2, SDE2, RRAS2, AMPD3, SH3BGRL3,
COPZ1, PLIN2, MYH11, DTD1, SIRPA, ARPC3, TWF2, ARAP1, RAP1GDS1, FN1, COPG1, PGM3, COPE, NAMPT, PLGRKT, TUBA1C, DUSP3, SEC22B, PREPL, WDR4, TLN1, TGM2, ZFAND5

Lower abundance (96):
AAAS, ACTR8, AHDC1, AK4, AKAP1, ARHGAP4, ARL2BP, ASCC3, ATRN, BAG4, BLOC1S1, C1orf35, CAPN7, CCDC43, CDK18, CEBPZ, CHMP7, CLP1, CLPX, CPT2, CRLF3, DHODH, DHX8, DKC1, DUS2,
ECI1, EIF4E2, EPHA5, EPS8L2, ERCC4, FAM107B, FAT1, FMN1, GCLC, GSTZ1, HDAC1, HOXD3, IDUA, INTS9, KCNH1, KIDINS220, KRT74, LOC100128898, LRRC37A5P, LYRM2, MAP1A, MED1, METTL14, MRM1, MROH6,
MTO1, NARS2, NCKIPSD, NDUFB8, NHP2, NIPSNAP3A, NOL11, NUDT19, NUDT4, PCF11, PGAM5, PHF14, PLXNA1, PODXL2, POLG2, POLR2A, PPT2, PSMG3, RAB39A, RABGEF1, RACGAP1, RHOB, RNGTT, RPF1, SAMHD1,
SAP18, SDR39U1, SEPHS2, SHTN1, SIRT5, SLITRK4, SMARCA5, SMU1, SPAG7, SPTY2D1, STAG2, STEAP3, SURF1, TCHHL1, TMLHE, TPD52, TPX2, UBAC2, UBIAD1, WDR75, XAB2

Link: https://cellmodelpassports.sanger.ac.uk/passports/SIDM00056
